# Ultra-low vision with retained light perception

Organism: Homo sapiens
Source: Human Phenotype Ontology gene annotations

Ultra-low vision but with retained ability to perceive the difference between light and dark.

Genes with this phenotype in their diseases (5):
- CFAP20 (cilia and flagella associated protein 20): retinitis pigmentosa 107 (OMIM:621587, 1/1)
- EPG5 (ectopic P-granules 5 autophagy tethering factor): neurodevelopmental disorder with parkinsonism or other movement abnormalities (OMIM:621506, 4/4)
- FDXR (ferredoxin reductase): multiple mitochondrial dysfunctions syndrome 9B (OMIM:620887, 4/4)
- HMX1 (H6 family homeobox 1): oculoauricular syndrome (OMIM:612109, 1/3)
- NMNAT1 (nicotinamide nucleotide adenylyltransferase 1): Leber congenital amaurosis 9 (OMIM:608553, 7/11)

Identifier: HP:0032286
Parent terms: is a Ultra-low vision
